# HAUS complex

Organism: Xenopus tropicalis
Source: Gene Ontology annotations
Aspect: cellular component
Evidence codes: IBA biological aspect of ancestor; IEA electronic annotation

A protein complex that localizes to interphase centrosomes and to mitotic spindle tubules and regulates mitotic spindle assembly and centrosome integrity; in human, the complex consists of eight subunits, some of which are homologous to subunits of the Drosophila Augmin complex.

Genes annotated directly (2):
- haus6 (HAUS augmin like complex subunit 6): part of, IEA
- haus7 (HAUS augmin like complex subunit 7): part of, IBA

Genes annotated directly: part of, IEA; IBA (6):
- haus1 (HAUS augmin like complex subunit 1)
- haus2 (HAUS augmin like complex subunit 2)
- haus3 (HAUS augmin like complex subunit 3 gene 1)
- haus4 (HAUS augmin like complex subunit 4)
- haus5 (HAUS augmin like complex subunit 5)
- LOC100488859 (HAUS augmin-like complex subunit 3)

Identifier: GO:0070652
Synonyms: HAUS augmin complex
Parent terms: is a microtubule associated complex
